autosomal dominant cerebellar ataxia
Homo sapiens, Alliance of Genome Resources disease annotations

A cerebellar ataxia that has material basis in autosomal dominant inheritance.

Identifier: DOID:1441
Parent terms: is a autosomal dominant disease; is a cerebellar ataxia
Child terms with annotated genes: spinocerebellar ataxia 5 (4); spinocerebellar ataxia 1 (1); spinocerebellar ataxia 2 (2); spinocerebellar ataxia 6 (1); spinocerebellar ataxia 4 (3); spinocerebellar ataxia 7 (3); spinocerebellar ataxia 8 (2); spinocerebellar ataxia 10 (1); spinocerebellar ataxia 11 (1); spinocerebellar ataxia 12 (1); spinocerebellar ataxia 13 (1); spinocerebellar ataxia 14 (1); spinocerebellar ataxia 15 (1); spinocerebellar ataxia 17 (3); autosomal dominant cerebellar ataxia, deafness and narcolepsy (1); spinocerebellar ataxia 19/22 (1); spinocerebellar ataxia 21 (1); spinocerebellar ataxia 23 (1); spinocerebellar ataxia 25 (1); spinocerebellar ataxia 26 (1); spinocerebellar ataxia 27A (1); spinocerebellar ataxia 28 (1); spinocerebellar ataxia 29 (1); spinocerebellar ataxia 31 (2); spinocerebellar ataxia 34 (1); spinocerebellar ataxia 35 (1); spinocerebellar ataxia 36 (1); spinocerebellar ataxia 37 (1); spinocerebellar ataxia 38 (1); spinocerebellar ataxia 40 (1); hypomyelinating leukoencephalopathy (2); nonprogressive cerebellar ataxia with mental retardation (1); dentatorubral-pallidoluysian atrophy (2); spinocerebellar ataxia 27B (1); spinocerebellar ataxia 44 (1); spinocerebellar ataxia 45 (1); spinocerebellar ataxia 46 (1); cerebellar ataxia type 42 (1); cerebellar ataxia type 47 (1); cerebellar ataxia type 41 (1); cerebellar ataxia type 43 (1); cerebellar ataxia type 48 (1); Machado-Joseph disease (8)
Evidence codes: IAGP association of genotype and phenotype; IEA electronic annotation

Associated genes (12):
- ATXN1 (ataxin 1): implicated via orthology, IEA based on Atx-1 (Dme)
- ATXN1L (ataxin 1 like): implicated via orthology, IEA based on Atx-1 (Dme)
- ATXN2 (ataxin 2): implicated via orthology, IEA based on atx-2 (Cel)
- ATXN2L (ataxin 2 like): implicated via orthology, IEA based on atx-2 (Cel)
- ITPR1 (inositol 1,4,5-trisphosphate receptor type 1): implicated via orthology, IEA based on Itpr (Dme)
- ITPR2 (inositol 1,4,5-trisphosphate receptor type 2): implicated via orthology, IEA based on Itpr (Dme)
- ITPR3 (inositol 1,4,5-trisphosphate receptor type 3): implicated via orthology, IEA based on Itpr (Dme)
- MT-ATP6 (mitochondrially encoded ATP synthase 6): implicated via orthology, IEA based on ATP6 (Sce)
- PPP2R2A (protein phosphatase 2 regulatory subunit Balpha): implicated via orthology, IEA based on tws (Dme)
- PPP2R2B (protein phosphatase 2 regulatory subunit Bbeta): implicated via orthology, IEA based on tws (Dme)
- PPP2R2C (protein phosphatase 2 regulatory subunit Bgamma): implicated via orthology, IEA based on tws (Dme)
- PPP2R2D (protein phosphatase 2 regulatory subunit Bdelta): implicated via orthology, IEA based on tws (Dme)

Associated genes: implicated, IAGP (5):
THAP11 NPTX1 SAMD9L RAB3A CACNA1G

Further genes annotated to more specific terms (56):
- PDYN (prodynorphin)
- GFPT1 (glutamine--fructose-6-phosphate transaminase 1)
- DAB1 (DAB adaptor protein 1)
- KCND3 (potassium voltage-gated channel subfamily D member 3)
- ELOVL5 (ELOVL fatty acid elongase 5)
- ZFHX2 (zinc finger homeobox 2)
- CCDC88C (coiled-coil and HOOK domain protein 88C)
- TBPL2 (TATA-box binding protein like 2)
- ATN1 (atrophin 1)
- GRM1 (glutamate metabotropic receptor 1)
- ATXN10 (ataxin 10)
- ATXN8 (ataxin 8)
- MME (membrane metalloendopeptidase)
- KCNC3 (potassium voltage-gated channel subfamily C member 3)
- ATXN7L1 (ataxin 7 like 1)
- ATXN8OS (ATXN8 opposite strand lncRNA)
- TGM6 (transglutaminase 6)
- PLD3 (phospholipase D family member 3)
- CAMTA1 (calmodulin binding transcription activator 1)
- RERE (arginine-glutamic acid dipeptide repeats)
- EEF2 (eukaryotic translation elongation factor 2)
- PNPT1 (polyribonucleotide nucleotidyltransferase 1)
- KARS1 (lysyl-tRNA synthetase 1)
- ZFHX3 (zinc finger homeobox 3)
- S100B (S100 calcium binding protein B)
- PUM1 (pumilio RNA binding family member 1)
- SLC18A2 (solute carrier family 18 member A2)
- PRKCG (protein kinase C gamma)
- SPTBN2 (spectrin beta, non-erythrocytic 2)
- FAT2 (FAT atypical cadherin 2)
- BEAN1 (brain expressed associated with NEDD4 1)
- TTBK2 (tau tubulin kinase 2)
- TMEM240 (transmembrane protein 240)
- TBP (TATA-box binding protein)
- VPS11 (VPS11 core subunit of CORVET and HOPS complexes)
- TARDBP (TAR DNA binding protein)
- SPTBN4 (spectrin beta, non-erythrocytic 4)
- STUB1 (STIP1 homology and U-box containing protein 1)
- ATXN7L2 (ataxin 7 like 2)
- NOP56 (NOP56 ribonucleoprotein)
- TH (tyrosine hydroxylase)
- ATXN3L (ataxin 3 like)
- SPTBN1 (spectrin beta, non-erythrocytic 1)
- GFPT2 (glutamine--fructose-6-phosphate transaminase 2)
- ELOVL4 (ELOVL fatty acid elongase 4)
- ATXN3 (ataxin 3)
- AFG3L2 (AFG3 like matrix AAA peptidase subunit 2)
- CACNA1A (calcium voltage-gated channel subunit alpha1 A)
- FGF14 (fibroblast growth factor 14)
- ZFHX4 (zinc finger homeobox 4)
- TBPL1 (TATA-box binding protein like 1)
- ATXN7 (ataxin 7)
- TRPC3 (transient receptor potential cation channel subfamily C member 3)
- SPTB (spectrin beta, erythrocytic)
- DNMT1 (DNA methyltransferase 1)
- BECN1 (beclin 1)
